Organism: Homo sapiens
Source: KEA3, PhosphoNetworks.rawKSI library
Content: substrates found on protein microarrays (PhosphoNetworks)

Substrates (37):
ACVR2B AGFG2 ANKS1A ATF6 BMX CCM2 CRK CSNK1G2 CSRP3 DEDD2 DFFB FGR KLHDC4 MAP2K7 MAP4K5 MTA1 MYRF NDUFS3 NEK11 NEUROD1 NUAK1 PHKG2 PLCD4 PLG PPP2R5D
PRKACA PRKCD PTK2B RAP1A RPS6KA2 SFMBT1 STK16 SYNCRIP TOX WDR45B ZHX1 ZSCAN20

Kinase: CDK16 (cyclin dependent kinase 16)
